# abdominal obesity-metabolic syndrome 3

Organism: Danio rerio
Source: Alliance of Genome Resources disease annotations
Evidence codes: IEA electronic annotation

An abdominal obesity-metabolic syndrome that has material basis in heterozygous mutation in the DYRK1B gene on chromosome 19q13.

Associated genes (1):
- dyrk1b (dual specificity tyrosine phosphorylation regulated kinase 1B): implicated via orthology, IEA based on DYRK1B (Hsa)

Identifier: DOID:0060612
Synonyms: AOMS3; central obesity, type 2 diabetes, hypertension, and early-onset coronary artery disease; DYRK1B-related condition
Parent terms: is a abdominal obesity-metabolic syndrome
